negative regulation of transcription elongation by RNA polymerase II
Homo sapiens, Harmonizome dataset GO Biological Process Annotations 2025

Link: http://amigo.geneontology.org/amigo/term/GO:0034244
Set type: biological process
Association: gene-biological process associations from curated gene annotations
Measurement: association by literature curation

Genes (15):
RECQL5, SIRT6, VHL, NELFE, NELFA, HEXIM1, EAPP, LARP7, NELFCD, NELFB, TCERG1, RNF168, HNRNPU, RNF8, PARP1
